# hsa-miR-4429

Organism: Homo sapiens
Source: DIANA-TarBase v9

Targets supported by HITS-CLIP (316):
PCDHGC4, CBX6, QKI, COPS2, PCDHGA2, ULK1, SAMD4B, DOT1L, DIP2A, SPG21, ATXN7, HECTD4, ZDHHC15, VIM, DROSHA, PCSK7, SOX11, POLR2B, XRCC5, CRKL, CCNB2, ZFP36L1, DCUN1D4, ZNF106, AXIN1,
GNA13, IGF2BP3, POLG, NELL2, RPS24, USP14, HEY1, PCDHGA9, PCDHGA11, PRDM8, VKORC1L1, SHMT1, GDI1, SAMD14, KMT2A, PCDHGA5, CTNNB1, VTA1, UBE4B, EDEM3, RHOB, HNRNPH2, SAMTOR, FAM171A1, NCAM1,
ZNF609, PCDHGB3, MGAT5B, INO80D, MYO5A, FAM117B, BMP2K, NEK2, WBP11, PCDHGB7, CELF2, ANKRD52, CNOT7, MN1, CNOT10, TMEM121B, CALN1, ILF2, TIMM17A, HS2ST1, BRWD3, NRDC, PCDHGC5, ZNF362, GABARAPL2,
JAM3, FOXN3, SPOP, DNAJA1, GPI, HECTD1, PHB1, KBTBD7, FBXW11, TAF11, INSIG1, UBAP2L, PANK3, CMTR2, BIRC6, WDR83OS, NR1D2, KIDINS220, RBM24, FAXC, CCDC6, EPHA5, ENC1, SNTB1, CPE,
DERPC, ODC1, PWP1, SH3GLB1, PLPPR1, LOC128125822, NRXN3, TRAPPC1, NEDD4L, DENND2B, PCDHGC3, SMARCA2, DCC, SPEN, WNK1, TGFBR1, PSMB1, SP1, UFM1, MLLT3, GDPD5, SCRN3, STRBP, RNF130, BMPR2,
UBAP2, TUBA1A, UBR3, PPM1E, KDM3B, REPS2, MTPN, RNF24, GNPTAB, GNAI2, ARPP19, CTBP2, DCX, NR2C2, NIT2, FOXP2, VPS35, AFF4, ZNF292, PCDHGB1, H2AZ2, UBE2B, KIF1A, MEF2C, SF3B2,
DIXDC1, PCDHGB5, CAMSAP2, HUWE1, NUP205, APC, UPF3A, FUT8, CHTF8, MAML1, CAMTA1, LMO3, SLC44A5, MGST3, PCDHGA6, ENTREP3, NONO, IGF1R, GPBP1, CHTOP, PCDHGA8, CCSER2, CNOT6, EFS, CHST11,
SECISBP2L, YWHAE, PCDHGA3, TNRC6B, ERN1, MARCHF6, GPR63, VCAN, KBTBD6, MYCBP2, ZNF335, SALL3, LRRN2, TRAF7, EIF4A1, VASH2, ZSWIM6, NF1, NBEA, RCOR1, EIF2AK4, ENSG00000285589, TUBA1B, EML4, TBCCD1,
NFIA, EP400, SENP3, XPO5, ZBED6, NCOA1, PCDHGB4, MRPL15, KIF26A, POU3F2, KANSL1, MTDH, MARF1, KIAA2013, MAPK8, CCDC136, PCDHGA1, MAPK14, YWHAH, IL17RD, DISP1, PKD1, VPS36, SF3B3, HADH,
CCDC71L, FBXO11, MRFAP1, NLGN1, SH3BP5, PAK5, PCDHGA12, POLE3, PCDHGA10, ENDOD1, RAB5B, CBX3, PI4KA, MLLT10, RNF34, PCDHGA4, KRR1, RAB3GAP2, PDE2A, PITPNB, ZNF608, MAPT, SPAST, ZBTB18, CLASP1,
SGTB, PEA15, SON, PRRC2A, SMCHD1, TTC28, RHOBTB3, CYLD, ASXL3, NUCKS1, USP24, SLC32A1, DUSP16, ABI2, DZIP1, CECR2, SCOC, NT5DC2, PHAF1, DAAM1, CEP350, TRPC5, ANKRD50, ARID3A, ARMCX2,
PCDHGA7, UNC5A, NLGN4X, CLSTN3, MAP4K4, BABAM2, YTHDF3, CUL1, NIPBL, NPHP3-ACAD11, NAB1, WIPF2, GRIN2A, PCDH19, SCCPDH, FAT3, PCDHGB2, FZD3, RAD23B, AP1AR, SORL1, ANKRD17, YTHDF2, CCND2, CPSF6,
XRN2, SENP3-EIF4A1, ACVR2B, EPHA7, ACAD11, CD47, CNTNAP5, PAN3, NIPA1, CADM4, KLHL42, PTP4A1, HNRNPL, ZNF462, ANK2, UNC5D

Targets supported by HITS-CLIP, PAR-CLIP (11):
- MAP1B (microtubule associated protein 1B)
- CD276 (CD276 molecule)
- EPC2 (enhancer of polycomb 2)
- SEL1L (SEL1L adaptor subunit of SYVN1 ubiquitin ligase)
- TANC2 (tetratricopeptide repeat, ankyrin repeat and coiled-coil containing 2)
- TTYH3 (tweety family member 3)
- ZHX3 (zinc fingers and homeoboxes 3)
- CLTC (clathrin heavy chain)
- PCDHGB6 (protocadherin gamma subfamily B, 6)
- SCD (stearoyl-CoA desaturase)
- MACF1 (microtubule actin crosslinking factor 1)

Targets supported by PAR-CLIP (197):
ABHD12, ACTN1, ACTR2, ADAM19, ADGRA3, ADGRG1, ADGRL1, AGPAT1, AMOTL2, ANXA6, AP1M2, ASAP1, ASPH, BAHD1, BAZ2A, BRD4, BTF3, CANX, CAPN15, CCNG1, CCT3, CDCP1, CGN, CLSTN1, CMTM6,
CNOT1, COL6A1, CORO1C, CREBBP, CSE1L, CSRP1, CTSC, CUTC, CUX1, CXCL5, CYP1B1, DDB1, DDIT4, DDX24, DEDD2, DEGS1, DENND5A, DLG5, DYNLT1, E2F4, E2F5, EFNA4, EFTUD2, EGFR, EIF4G1,
ELOA, ESYT2, ETV3, ETV5, FASN, FJX1, FLNA, FNTB, FOCAD, FOXM1, FURIN, FZD8, GNG12, GRK2, GTF3C2, HAS3, HEATR6, HIPK2, HM13, HOXB9, HR, IFRD1, ILF3, INCENP, IRF9,
ITGA2, ITGB4, JPT2, KCTD3, KDM2A, KLHL20, KRT80, LAPTM4A, LEPROT, LGALS3BP, LIPG, LMNB2, MAP3K5, MAP4, MBD2, MCL1, MDP1, MGST1, MRPL10, NAA10, NBEAL2, NCAPD2, NCAPH, NCOA6, NFIC,
NIPAL1, NPAS2, NRP1, NXPH4, ORMDL1, OS9, PARP1, PCBP1, PCNX1, PDCD6IP, PDIA6, PHF8, PMPCB, PNN, POLE4, POMGNT1, POU2F2, PPP1R10, PPP4R1, PPT1, PRPF8, PRRC2C, PSMA6, PSME3IP1, PTDSS1,
RAB35, RAB7A, RANGAP1, RAPGEF2, RBCK1, RBM14, RC3H1, RELA, RICTOR, RPL24, RPL28, RPN2, S100A10, SCAF11, SDHD, SEC61A1, SEPTIN2, SERINC3, SFXN4, SHISA5, SLC16A1, SLC20A1, SLC27A4, SLC30A7, SLC38A1,
SLC38A2, SLC7A5, SMARCD1, SMC1A, SMIM13, SMOX, SMPD4, SNRPF, SNX27, ST3GAL1, STAG2, STC2, STIP1, STT3A, TATDN2, TCF7L2, TET3, TEX2, TFPT, TGM2, TJP1, TLE3, TMEM201, TMEM63B, TNIP1,
TNKS2, TNRC6A, TNS3, TRAPPC14, TRIM25, TTI1, TUBB4B, TXNL1, UBA52, UBAP1, URB1, URB2, URGCP, USP42, VCL, YARS1, YPEL5, ZMYM3, ZMYM4, ZNF503, ZNF765, ZNFX1
